Organism: Mus musculus (genes given as human orthologs)
Source: Harmonizome dataset IMPC Knockout Mouse Phenotypes
Set type: phenotype
Association: gene-phenotype associations from phenotyping studies of knockout mice
Measurement: association by various assays depending on phenotype

Genes (24):
- JMJD1C (jumonji domain containing 1C)
- NCALD (neurocalcin delta)
- EMC8 (ER membrane protein complex subunit 8)
- PLEKHA5 (pleckstrin homology domain containing A5)
- LPCAT1 (lysophosphatidylcholine acyltransferase 1)
- FGF7 (fibroblast growth factor 7)
- GRM6 (glutamate metabotropic receptor 6)
- PUS1 (pseudouridine synthase 1)
- PPAT (phosphoribosyl pyrophosphate amidotransferase)
- FAM163A (family with sequence similarity 163 member A)
- SDC4 (syndecan 4)
- CCDC191 (coiled-coil domain containing 191)
- USP31 (ubiquitin specific peptidase 31)
- TRPM1 (transient receptor potential cation channel subfamily M member 1)
- DIAPH3 (diaphanous related formin 3)
- IK (IK cytokine)
- HPS6 (HPS6 biogenesis of lysosomal organelles complex 2 subunit 3)
- R3HCC1L (R3H domain and coiled-coil containing 1 like)
- AQP11 (aquaporin 11)
- KDM8 (lysine demethylase 8 (putative))
- CATSPERZ (catsper channel auxiliary subunit zeta)
- SMOC1 (SPARC related modular calcium binding 1)
- ABHD17B (abhydrolase domain containing 17B, depalmitoylase)
- DYNC1LI1 (dynein cytoplasmic 1 light intermediate chain 1)

Gene list: mydriasis
Abnormal dilatation of the iris. (Human Phenotype Ontology, HP_0011499)
